phytoceramidase activity (GO:0070774)
Homo sapiens, miEAA, GO Annotations indirect mature

microRNAs (36):
hsa-miR-1250-3p, hsa-miR-1277-5p, hsa-miR-1301-3p, hsa-miR-130b-5p, hsa-miR-142-5p, hsa-miR-145-3p, hsa-miR-153-5p, hsa-miR-186-5p, hsa-miR-190a-3p, hsa-miR-2681-5p, hsa-miR-30b-5p, hsa-miR-3133, hsa-miR-3163, hsa-miR-335-3p, hsa-miR-340-5p, hsa-miR-3680-3p, hsa-miR-410-3p, hsa-miR-450b-5p, hsa-miR-4660, hsa-miR-4724-3p, hsa-miR-4768-5p, hsa-miR-5011-5p, hsa-miR-5047, hsa-miR-507, hsa-miR-557,
hsa-miR-5590-3p, hsa-miR-5692a, hsa-miR-5696, hsa-miR-579-3p, hsa-miR-580-3p, hsa-miR-6507-5p, hsa-miR-6516-5p, hsa-miR-664b-3p, hsa-miR-6782-3p, hsa-miR-6833-3p, hsa-miR-7156-3p
